# hydrolase activity, acting on carbon-nitrogen (but not peptide) bonds, in cyclic amides

Organism: Homo sapiens
Source: Harmonizome dataset GO Molecular Function Annotations 2023
Set type: molecular function
Association: gene-molecular function associations from curated gene annotations
Measurement: association by literature curation

Catalysis of the hydrolysis of any non-peptide carbon-nitrogen bond in a cyclic amide. (Gene Ontology, GO_0016812)

Genes (13):
- AMDHD1 (amidohydrolase domain containing 1)
- CAD (carbamoyl-phosphate synthetase 2, aspartate transcarbamylase, and dihydroorotase)
- CRMP1 (collapsin response mediator protein 1)
- DCLRE1A (DNA cross-link repair 1A)
- DCLRE1B (DNA cross-link repair 1B)
- DPEP1 (dipeptidase 1)
- DPYS (dihydropyrimidinase)
- DPYSL2 (dihydropyrimidinase like 2)
- DPYSL3 (dihydropyrimidinase like 3)
- DPYSL4 (dihydropyrimidinase like 4)
- DPYSL5 (dihydropyrimidinase like 5)
- MBLAC2 (metallo-beta-lactamase domain containing 2)
- OPLAH (5-oxoprolinase, ATP-hydrolysing)

Link: http://amigo.geneontology.org/amigo/term/GO:0016812
